PHOX2B (Homo sapiens): relations recorded in MSigDB transcription factor motif sets

PHOX2B has its expression controlled by ALX1; AR; ATF3; ATP12A; CBFA2T2; CBFA2T3; CDC5L; CDX2; CEBPA; CEBPB; CUX1; DDIT3; E2F1; FOXA1; FOXC1; FOXJ1; FOXO1; FOXO4; GATA1; GATA2; GATA3; HMGA1; HNF1A; HOXA4; HOXA9.
PHOX2B has its expression controlled by IRF1; LEF1; LHX3; LMO2; MAZ; MECOM; MEF2A; MEIS1; MSX1; MYB; NF1; ONECUT1; PAX2; PAX4; PAX6; PDX1; PITX2; POU1F1; POU2F1; POU3F1; POU3F2; POU6F1; PRRX2; RFX1; RXRA.
PHOX2B has its expression controlled by SPI1; SREBF1; SRF; STAT4; STAT5A; STAT5B; STAT6; TAL1; TCF3; TCF4; TEF; TLX2; TRAF4; VSX1; YY1; ZBTB18; ZHX2; ZNF384.